Organism: Danio rerio
Source: Gene Ontology annotations
Aspect: biological process
Evidence codes: IBA biological aspect of ancestor

Genes annotated directly (1):
- tcta (T cell leukemia translocation altered): involved in, IBA

GO term: osteoclast fusion
The plasma membrane fusion process that results in fusion of mononuclear osteoclasts to form a multinuclear osteoclast.
Identifier: GO:0072675
Parent terms: is a syncytium formation by cell-cell fusion; part of multinuclear osteoclast differentiation
